Organism: Rattus norvegicus
Source: Rat Genome Database disease ontology annotations
Evidence codes: ISO sequence orthology

Genes annotated directly (2):
- Nhlh2 (nescient helix loop helix 2): ISO from OMIM; ISO from ClinVar PMID:25741868
- Man2c1 (mannosidase, alpha, class 2C, member 1): ISO from ClinVar

Disease: Hypogonadotropic Hypogonadism 27 without Anosmia
A hypogonadotropic hypogonadism characterized by lack of pubertal development associated with onset of obesity in early adolescence. Caused by homozygous mutation in the NHLH2 gene on chromosome 1p31.
Identifier: DOID:9006791
Synonyms: HH27
Parent terms: is a hypogonadotropic hypogonadism
